Organism: Xenopus laevis
Source: Xenbase phenotype annotations

Genes whose perturbation gives this phenotype (1):
- adam19.S (ADAM metallopeptidase domain 19 S homeolog): morpholino injection PMID:19027850

Phenotype: decreased muscle cell differentiation
Decreased qualitatively muscle cell differentiation.
Identifier: XPO:0103884
